Gene set: MP_PERITONEAL_INFLAMMATION
Species: Mus musculus
Database: MSigDB 2026.2.Mm, Mammalian Phenotype Ontology
Description: local accumulation of fluid, plasma proteins, and leukocytes in the membrane that lines the abdominal cavity and covers most of the viscera
Exact source: MP:0003303

Members (12):
- Cd44 (CD44 antigen)
- Cebpe (CCAAT/enhancer binding protein epsilon)
- Cftr (CF transmembrane conductance regulator)
- Gnai2 (G protein subunit alpha i2)
- Gucy1b1 (guanylate cyclase 1, soluble, beta 1)
- Ifng (interferon gamma)
- Lgals3 (lectin, galactose binding, soluble 3)
- Lyn (Lyn proto-oncogene, Src family tyrosine kinase)
- Nfkb1 (nuclear factor of kappa light polypeptide gene enhancer in B cells 1, p105)
- Ptgs2 (prostaglandin-endoperoxide synthase 2)
- St6gal1 (beta galactoside alpha 2,6 sialyltransferase 1)
- Stat1 (signal transducer and activator of transcription 1)
